microRNA set: serine-type peptidase complex (GO:1905286)
Species: Homo sapiens
Database: miEAA, GO Annotations indirect mature

microRNAs (35):
hsa-miR-106a-5p, hsa-miR-106b-5p, hsa-miR-124-3p, hsa-miR-130b-3p, hsa-miR-17-5p, hsa-miR-18a-3p, hsa-miR-18a-5p, hsa-miR-18b-5p, hsa-miR-20a-5p, hsa-miR-20b-5p, hsa-miR-223-3p, hsa-miR-224-5p, hsa-miR-26b-5p, hsa-miR-335-5p, hsa-miR-3609, hsa-miR-375-3p, hsa-miR-4290, hsa-miR-4422, hsa-miR-4453, hsa-miR-4476, hsa-miR-4538, hsa-miR-4735-3p, hsa-miR-4796-3p, hsa-miR-508-3p, hsa-miR-519a-3p,
hsa-miR-519b-3p, hsa-miR-519c-3p, hsa-miR-519d-3p, hsa-miR-526b-3p, hsa-miR-548ah-5p, hsa-miR-5695, hsa-miR-6835-3p, hsa-miR-6876-5p, hsa-miR-93-5p, hsa-miR-935
